Gene set: CCT3
Species: Homo sapiens
Database: Enrichr library huMAP
Set type: proteins that physically interact with the named protein or belong to its complex
Resource: http://proteincomplexes.org/

Genes (10):
CCT2 CCT4 CCT5 CCT6A CCT6B CCT7 MLST8 PDCL3 TCP1 TXNDC9
